Compound: AC1LE05K
Species: Homo sapiens
Database: Probes & Drugs

Targets (4):
- ALPL (alkaline phosphatase, biomineralization associated): biochemical pActivity 5.24
- FTL (ferritin light chain): biochemical pActivity 4.35
- KMT2A (lysine methyltransferase 2A): biochemical pActivity 4.5
- MEN1 (menin 1): biochemical pActivity 4.5
